UBF1/2 26484160 Chip-Seq HMECs Human
Homo sapiens, Enrichr library ChEA 2022

Study: PMID:26484160
Set type: target genes near binding peaks of a transcription factor in ChIP experiments
Resource: https://maayanlab.cloud/chea3/

Genes (1614):
ABCA1, ABCB10, ABCC10, ABCD3, ABL2, ABTB2, ACAP3, ACBD6, ACCS, ACLY, ACOT6, ACOT7, ACSBG2, ACSS1, ACSS2, ACTB, ACTG1, ACTL6B, ACTL7B, ACVR2A, ACY3, ADAM10, ADAM12, ADAM15, ADAMTS14,
ADAMTS9, ADAMTSL4, ADAR, ADCY10, ADCY3, ADIG, ADIPOR1, ADO, ADPRHL1, ADRA2A, ADRM1, AFF4, AFG2B, AGAP1, AGBL5, AGTRAP, AHCTF1, AHSG, AIP, AJAP1, AKR1A1, ALCAM, ALDH1B1, ALDH3A2, ALDH9A1,
ALG5, ALKBH3, ALKBH5, ALMS1, ALOX12B, AMBRA1, AMIGO2, AMMECR1L, AMOTL1, AMZ1, ANAPC10, ANGEL2, ANGPT2, ANGPTL6, ANGPTL7, ANKAR, ANKRA2, ANKRD12, ANKRD13C, ANKRD16, ANKRD22, ANKRD33B, ANKRD36B, ANP32E, ANPEP,
ANTXRL, ANXA5, ANXA7, AP1B1, AP3M2, APEH, APLP2, APOH, APOLD1, ARF1, ARFGAP1, ARGLU1, ARHGAP22, ARHGAP23, ARHGAP29, ARHGAP39, ARHGDIA, ARHGEF1, ARHGEF2, ARHGEF35, ARHGEF5, ARID1A, ARID2, ARID4B, ARID5B,
ARL4C, ARL4D, ARL8A, ARPC5L, ARSA, ART1, ASAH2B, ASAP1, ASGR1, ASGR2, ASH1L, ASMTL, ASPM, ASPNAT, ATAD1, ATE1, ATG12, ATG2A, ATG4B, ATMIN, ATP11B, ATP1B1, ATP2A2, ATP6V0B, ATXN2,
ATXN7L2, AURKAIP1, AVPI1, AXL, B3GALNT2, B3GNT5, B4GALT2, BACH2, BAG3, BAHCC1, BAIAP2, BARX2, BAZ1A, BBC3, BBX, BCAR3, BCL10, BCL3, BCL6, BDNF, BGN, BHLHE40, BHLHE41, BICC1, BMI1,
BMPR1A, BMPR2, BNC1, BNIP3, BPTF, BRD1, BRD2, BRMS1L, BSG, BSND, BSX, BTBD7, BTG2, BUB3, C1QB, C1QTNF1, C3, C9, CA4, CAB39, CABLES1, CABP1, CACNA1I, CACNB3, CADM1,
CALHM3, CALM3, CALML5, CALML6, CALY, CAMK2D, CAMK2N1, CAPN11, CAPRIN1, CARHSP1, CARS2, CASP7, CASQ1, CASZ1, CCBE1, CCDC121, CCDC127, CCDC18, CCDC7, CCDC74B, CCDC8, CCDC85C, CCDC88B, CCNJ, CCR10,
CD109, CD226, CD300A, CD5, CD55, CDC27, CDC37L1, CDH13, CDH24, CDH4, CDH5, CDHR1, CDK11A, CDK11B, CDK12, CDK13, CDK17, CDK6, CDK8, CDKL1, CDKN1A, CDKN2C, CDRT4, CDSN, CDV3,
CEBPB, CELSR2, CENPM, CENPN, CEP350, CEP55, CEP68, CH25H, CHADL, CHD1, CHD4, CHEK1, CHMP2A, CHORDC1, CHRNE, CHST11, CHST14, CHST3, CHSY1, CIMAP1D, CKAP4, CKAP5, CKB, CLCC1, CLCN2,
CLDN19, CLIC4, CLK2, CLN6, CLPX, CLSPN, CLSTN1, CLTC, CMPK2, CMTM7, CNGB1, CNIH3, CNIH4, CNN1, CNN3, CNNM2, CNNM4, CNOT6, COBLL1, COG3, COG8, COL16A1, COL17A1, COL1A1, COL4A1,
COL4A2, COMMD10, COMMD3, COPS8, CORO6, CPEB3, CPNE7, CPSF2, CPSF4L, CRABP2, CRADD, CRB2, CREBZF, CREM, CRNN, CROCC, CRYAA, CRYZ, CSF1, CSF3, CSK, CSNK1D, CSNK1E, CSRNP1, CST6,
CSTF2T, CTAGE4, CTDSP2, CTDSPL, CTF1, CTNNA1, CTSB, CTSD, CTU2, CUL4A, CXCL1, CYB5D1, CYBRD1, CYGB, CYP17A1, CYP26A1, CYP27B1, CYP27C1, CYP3A4, CYS1, CYTH1, DALRD3, DAXX, DBN1, DCAF5,
DCAF6, DCXR, DDB2, DDI2, DDIT4, DDX20, DDX50, DEDD, DEGS1, DENND1B, DENND3, DENND5B, DEPDC1, DGKH, DHH, DHRS3, DIP2B, DIP2C, DIS3L2, DKK4, DLG5, DLL4, DLX2, DMAP1, DMBT1,
DNAJB6, DNAJC1, DNAJC11, DNAJC24, DNM1L, DNMBP, DOCK11, DOK7, DPF3, DPM3, DPP9, DPY19L3, DPYSL2, DRAM1, DRC8, DSC3, DSPP, DSTYK, DUSP10, DUSP12, DUSP4, DUSP5, DUSP6, DVL1, DYNC1H1,
DZIP1, E2F2, EAPP, ECHDC2, EDEM1, EEF1A1, EEF2, EEF2K, EEFSEC, EEIG2, EFCAB7, EFNA3, EFNB2, EGLN1, EGR2, EGR3, EHBP1, EHD2, EIF2B3, EIF2B4, EIF4A1, EIF4B, EIF4E3, EIF4EBP2, EIF4G2,
EIF5, ELAC2, ELAVL2, ELFN2, ELL2, EMP3, ENC1, ENDOD1, ENO1, ENSA, EP300, EPAS1, EPB41, EPHA2, EPHB3, EPHX1, EPS8, ERCC3, ERCC6, ERI2, ERICH1, ERMP1, ERN1, ERRFI1, EXOC8,
EXOSC1, EXOSC10, EXOSC8, EYA1, EYA3, F3, FAABTP, FABP9, FADS2, FAM13C, FAM25C, FAM43A, FAM43B, FAM53B, FAT2, FAT4, FBLIM1, FBLN7, FBXL15, FBXL22, FBXO22, FBXO46, FBXW4, FCRLB, FEM1B,
FGF2, FGFBP3, FHDC1, FHL3, FHOD1, FIGN, FIZ1, FJX1, FKBP1A, FLCN, FLI1, FLNB, FLRT2, FLT4, FLVCR1, FMNL2, FN1, FNDC3B, FOS, FOSL1, FOSL2, FOXF1, FOXL1, FOXM1, FOXO1,
FOXO3, FOXP1, FRAT2, FRMD1, FSCN1, FSCN2, FST, FTH1, FTHL17, FTSJ3, FURIN, FXN, FZD1, FZD5, FZD6, FZD8, GABRR2, GADD45A, GADD45B, GADD45G, GALE, GALK1, GALK2, GALNT1, GALNT2,
GALNT7, GALNTL5, GAN, GAPDH, GAS6, GATA2, GATA3, GATC, GCLM, GCNT2, GDAP2, GDI2, GEMIN8, GFAP, GFOD2, GHR, GINS2, GIT1, GJC1, GK5, GLI4, GLIS1, GLRX2, GLTPD2, GLUD1,
GLUL, GMEB1, GMPPB, GNA11, GNA15, GNB1, GNL1, GOLGA6D, GPC6, GPD2, GPHN, GPHRA, GPHRB, GPR108, GPR137B, GPR157, GPR161, GPR162, GPR173, GPR88, GPRC5C, GPSM2, GREB1, GREB1L, GRK5,
GRWD1, GSTA4, GSTO1, GSTP1, GTF2A1, GTF2IRD2B, GUCA2A, GUK1, HACL1, HAPLN2, HAS1, HCFC2, HDGF, HEBP2, HECTD2, HEG1, HELZ, HERC4, HERPUD1, HES1, HES2, HES3, HES7, HEXIM1, HIF1A,
HIPK3, HK2, HKDC1, HMG20A, HMGN2, HMGN4, HMX3, HNF4A, HNRNPU, HNRNPUL1, HOXA1, HOXA2, HOXA3, HOXA4, HOXA5, HOXA6, HOXB9, HOXC4, HOXC9, HP1BP3, HPCA, HPS6, HRAS, HS2ST1, HSD17B1,
HSP90B1, HSPA1B, HSPA6, HTR1D, HTRA1, HYI, ICOSLG, IDE, IER2, IER3, IER3IP1, IER5, IFFO2, IFNGR2, IFT140, IFT70A, IFT70B, IFT81, IGDCC3, IGFBPL1, IGHMBP2, IGSF21, IKBKB, IL15RA, IL17REL,
IL4R, IMP3, IMPA2, IMPDH1, ING1, ING2, ING5, INHBA, INO80E, IPO7, IQUB, IRF1, IRF2BP2, IRS1, IRS2, IRX1, IRX2, IRX4, IRX5, ISG20L2, ISL2, ISYNA1, ITGA3, ITGAE, ITGB1BP1,
ITGB3, ITGB4, ITPK1, ITPKB, ITPR2, ITPRIP, JAG1, JAZF1, JMY, JPH3, JTB, JUN, JUNB, JUND, KANK4, KAZALD1, KBTBD6, KCNAB2, KCNJ15, KCNJ5, KCNMA1, KCNMB4, KCNN4, KCTD12, KCTD13,
KCTD3, KCTD7, KDM1A, KDM5B, KHDRBS1, KHK, KIAA0040, KIF18B, KIF20B, KIF23, KIF26B, KIFC3, KISS1, KITLG, KLF6, KLF9, KLHDC2, KLHDC7B, KLHL20, KLHL21, KLHL22, KLHL27, KLHL29, KLHL31, KPTN,
KRT14, KRT5, KRT6A, KRT7, KRT71, KRTAP3-1, KTI12, KYNU, LAMA1, LAMB1, LAMC1, LAPTM5, LARP4, LAT2, LATS2, LCE2A, LDB1, LDHA, LDHB, LDLRAD2, LEMD3, LEO1, LEPROT, LEPROTL1, LGR4,
LGTN, LIMD1, LIME1, LIMK1, LIMS1, LIN7C, LIN9, LIPA, LIPE, LITAF, LMNA, LMTK1, LMX1B, LOC93622, LOXL2, LPAR3, LRCH1, LRP4, LRP5, LRRC10B, LRRC37A3, LRRC37B, LRRC4, LRRC41, LRRC8C,
LRRK2, LSM10, LSM14A, LTA, LTA4H, LTBP3, LTBR, LUZP1, LYPLAL1, LZTS2, MACROD2, MADCAM1, MAF, MAG, MAGOH, MAN2A1, MAP1LC3B, MAP3K8, MAP6, MAPKBP1, MARCKS, MARK2, MARK3, MARVELD1, MAT2A,
MAZ, MBLAC2, MBOAT1, MC1R, MCL1, MCM2, MDGA1, MECOM, MED26, MED27, MEIS2, MEP1A, METAP2, METTL13, METTL5, MEX3C, MFHAS1, MFN2, MGAT2, MGAT4B, MICAL1, MICAL2, MICALL1, MID2, MIDN,
MIER1, MKRN1, MLF2, MLLT1, MLLT6, MLXIP, MMEL1, MMP14, MMP15, MMP7, MOB2, MORN4, MOV10, MPG, MPRIP, MPZL1, MRAP, MREG, MRPL39, MRPL43, MRPL45, MRPL48, MRPS24, MRPS35, MS4A6E,
MSL2, MTCH2, MTF1, MTF2, MTIF2, MTMR2, MTNR1A, MTOR, MUC1, MUS81, MXI1, MXRA8, MYBPC3, MYC, MYCBP, MYCBP2, MYEOV, MYNN, MYO10, MYOC, MYOM3, NADK, NAP1L4, NAPB, NASP,
NBL1, NBPF1, NBPF10, NBPF15, NBPF3, NCF4, NDST2, NDUFAF1, NDUFB10, NDUFC2, NDUFS2, NDUFS7, NEGR1, NEU2, NEXN, NFE2L1, NFIA, NFIB, NFKB1, NFKB2, NGB, NID2, NIPBL, NKAIN4, NKX2-2,
NLRC5, NNMT, NOC2L, NOC3L, NOD2, NOTCH1, NOTCH2, NOTCH3, NPAS2, NPEPL1, NPM1, NR2F2, NR4A3, NRAP, NRG1, NRG2, NRP1, NSFL1C, NT5E, NTN4, NUAK2, NUCB2, NUDC, NUDT17, NUF2,
NUMBL, NUPR1, OAZ1, OCEL1, OLA1, OLFML2B, OMP, OPN3, OPN4, OR10V1, OR2A7, ORAI1, OSBPL1A, OSBPL5, OSBPL8, OSGEPL1, OSGIN1, OSM, OSR1, OTOF, OTOS, OTUD1, OTUD7B, OVGP1, OXA1L,
OXR1, P4HA2, PABPN1, PADI2, PAIP1, PALLD, PANX1, PAPLN, PAQR8, PARP14, PAWR, PAX2, PAX6, PBLD, PCBP2, PCDH10, PCDH7, PCDHGA12, PCDHGB2, PCID2, PCIF1, PCSK9, PDCD1, PDCD11, PDCD6IP,
PDCD7, PDE4B, PDE4DIP, PDE5A, PDE9A, PDGFRA, PDK2, PDLIM1, PDLIM4, PDP2, PDPN, PDXDC1, PDXP, PDZD8, PFKFB3, PFKFB4, PGBD3, PGD, PGF, PHC2, PHF12, PHLDA1, PHLDA2, PHLDA3, PHLPP1,
PHYH, PICALM, PIF1, PIGF, PIK3C2B, PIK3CD, PIK3R2, PIK3R3, PISD, PITX3, PKNOX2, PKP1, PKP4, PLA2G4F, PLAU, PLAUR, PLCXD1, PLCZ1, PLEC, PLEKHA7, PLEKHB1, PLEKHM2, PLEKHN1, PLEKHO2, PLK3,
PLOD1, PLXNA2, PMF1, PMVK, PNPLA1, PNPO, PODNL1, POFUT4, POLDIP3, POLR1D, POLR2C, POLR3B, POLR3C, POLR3G, POP5, POPDC3, POU2F2, POU3F1, POU3F3, PPFIA1, PPM1H, PPM1K, PPP1R15B, PPP1R3G, PPP1R7,
PPP2R1B, PPP2R5A, PPP3CB, PRCC, PRDM10, PRDM6, PRDM8, PRDX1, PRDX3, PRICKLE1, PRKACB, PRKAR1B, PRKCE, PRKCQ, PRKD3, PRMT6, PRMT7, PROC, PROKR1, PROS1, PRP4K, PRPF38A, PRPH, PRRT3, PRRX1,
PRSS16, PRSS38, PRSS53, PSEN1, PSG5, PSKH1, PSMA1, PSMD13, PSMD2, PSMD4, PSMD9, PSPC1, PTBP1, PTGDR, PTGFR, PTGFRN, PTHLH, PTK6, PTMA, PTP4A1, PTP4A2, PTPMT1, PTPN14, PTPN22, PTPRF,
PTPRJ, PTPRM, PTPRU, PTTG1IP, PWP1, PYCR2, PYGO1, PYY, QRICH1, QSOX1, RAB11FIP3, RAB20, RAB3GAP1, RAB40B, RAB40C, RAB42, RAB5B, RAB6A, RAB9A, RABGAP1, RAD51AP2, RAD54L2, RAD9A, RAET1E, RALA,
RASA3, RASGEF1C, RASSF10, RASSF8, RBBP4, RBCK1, RBL2, RBM12, RBM14, RBM17, RBM20, RBM7, RBM8A, RBPMS, RCOR3, RDX, REEP6, RERE, RERGL, RFTN1, RFX7, RGMB, RGS11, RGS22, RGS3,
RHBDF2, RHOB, RHOD, RHPN1, RILPL1, RIMS2, RLF, RNASEH2B, RND3, RNF11, RNF115, RNF126, RNF145, RNF19A, RNF19B, RNF207, RNF213, RNF220, RNF34, RNF6, RNH1, RNLS, RNPEP, ROM1, ROR1,
RP1L1, RPL17, RPL19, RPL22, RPL41, RPLP0, RPRD2, RPS21, RPS24, RPS25, RPS28, RPS3A, RPS6KA1, RRP1, RSBN1, RTN4, RUMY1, RUMY2, RUMY4, RXRA, S100A10, S100A11, S100A2, S100A4, S100A6,
S1PR1, S1PR5, SAC3D1, SACK1C, SACK1H, SAP30, SAR1A, SATB2, SBK2, SBNO1, SCARB2, SCD, SCD5, SCFD1, SCGB1C1, SCNM1, SCNN1A, SCNN1D, SDC1, SDHA, SDHD, SEC14L1, SEC14L2, SEC22B, SEMA7A,
SERBP1, SERHL2, SERINC2, SERINC5, SERPINA12, SERPINB6, SERPINB7, SERPINB9, SERPINE2, SERPINF2, SETD2, SETDB2, SF1, SF3A3, SF3B3, SFN, SFPQ, SFT2D3, SGMS1, SH2B2, SH3BP4, SH3GLB1, SH3PXD2A, SHANK3, SHB,
SHC1, SHISA2, SHISA7, SHOC2, SIAH2, SIRT1, SIX1, SIX4, SIX5, SKAP2, SKI, SLC12A2, SLC16A1, SLC16A2, SLC16A9, SLC17A9, SLC20A1, SLC22A15, SLC22A7, SLC23A1, SLC25A11, SLC25A28, SLC25A45, SLC27A3, SLC27A4,
SLC27A5, SLC30A1, SLC33A1, SLC35A3, SLC35D3, SLC35F2, SLC37A2, SLC38A10, SLC38A2, SLC39A13, SLC39A6, SLC43A2, SLC44A3, SLC5A9, SLC7A1, SLC9A1, SLC9D1, SLITRK1, SLTM, SMUG1, SMURF1, SMYD2, SNAPC1, SNN, SNRPB,
SNTB2, SNX32, SOAT1, SOCS3, SOX13, SOX21, SOX4, SOX9, SP3, SP6, SPAG6, SPCS3, SPESP1, SPHK1, SPON1, SPPL2B, SPRY2, SPSB1, SPTBN1, SPTBN5, SRF, SRGAP3, SRGN, SRP54, SRP9,
SRPRB, SRRM2, SS18L1, SSU72, ST6GALNAC2, STAMBPL1, STARD9, STAT1, STBD1, STIM1, STIM2, STK11, STK16, STK25, STK35, STMN1, STOX1, STT3A, STUB1, STX16, STXBP1, STXBP2, STXBP3, STXBP5, SUCLG1,
SULF2, SULT2B1, SULT6B1, SUPT16H, SVEP1, SYDE2, SYNC, SYNJ2BP, SYT8, TACSTD2, TAF12, TAF5, TAF5L, TANK, TARS2, TAS1R3, TAS2R19, TAS2R40, TATDN3, TBC1D12, TBC1D2, TBX3, TBXA2R, TCF3, TCF7L2,
TCHH, TCHP, TCN2, TDRD3, TEAD4, TECTB, TERF2, TESK2, TEX2, TEX264, TFAM, TFAP2A, TFAP2C, TFCP2, TGFB2, TGFBR3, TH, THBS2, THRA, TIGD1, TIGD2, TKT, TLK2, TLR2, TM2D3,
TM7SF2, TM9SF1, TM9SF3, TMBIM6, TMC7, TMCC3, TMEM119, TMEM123, TMEM138, TMEM154, TMEM158, TMEM201, TMEM212, TMEM218, TMEM222, TMEM25, TMEM50A, TMEM59, TMEM63A, TMEM63B, TMEM80, TMIE, TMPRSS7, TMSB10, TMT1A,
TMTC1, TMTC2, TMX1, TMX4, TNFAIP2, TNFAIP3, TNFRSF10B, TNFRSF1A, TNFRSF21, TNFRSF4, TNFSF14, TNFSF15, TNFSF9, TNK2, TNNC2, TNNT2, TNRC18, TNS4, TOB1, TOMM20, TOR1AIP1, TOR3A, TP53BP2, TP53INP2, TP53RK,
TPI1, TPM4, TPRA1, TPRG1L, TPRN, TPSAB1, TPSD1, TPST1, TRAF1, TRAF3, TRAF7, TRDMT1, TREX1, TRHDE, TRIB3, TRIM33, TRIM4, TRIM41, TRIM7, TRIM8, TRIOBP, TRIP12, TRNAU1AP, TRPC6, TRPM5,
TRPV6, TSC22D2, TSG101, TSHR, TSHZ2, TSLIG1, TSPAN14, TSPAN9, TSSC4, TTC17, TTC8, TTC9C, TTL, TTYH1, TUBA1C, TUBB, TXN2, TXNL4B, TYSND1, UBAC1, UBAP2L, UBASH3A, UBASH3B, UBB, UBC,
UBE2D1, UBE2G1, UBE2J2, UBE2L6, UBE2M, UBE2T, UBE2V1, UBE4B, UBL7, UBN1, UBTD1, UCK2, UCN2, UCN3, UGCG, UHRF1, ULBP2, ULBP3, UNC119B, UNC5A, UNC5B, UNC5C, UPF3A, UPK3A, UPP1,
UQCR11, UQCRHL, URB2, USP1, USP10, USP22, USP24, USP38, USP46, USP47, USP48, UST, UTP15, UTP3, UTRN, UTS2R, VAMP3, VAPB, VCAN, VDAC2, VDR, VEGFA, VGLL2, VGLL4, VILL,
VIM, VPS26A, VPS26B, VPS37B, VRK1, VRK2, WAC, WBP4, WDFY1, WDFY2, WDR26, WDR43, WDR47, WDR54, WDR74, WDR82, WEE1, WFDC8, WHAMM, WNK1, WNT11, WNT5A, WNT7B, WNT9A, WWP2,
WWTR1, XPR1, XRCC3, XYLT1, XYLT2, YAF2, YY1AP1, ZBED5, ZBTB7A, ZBTB8A, ZBTB8B, ZC3H12A, ZC3H12C, ZCCHC17, ZDHHC11, ZDHHC5, ZEB2, ZFHX3, ZFP36, ZFP36L1, ZFP36L2, ZFR2, ZFX, ZFYVE27, ZFYVE9,
ZIC2, ZMIZ1, ZMPSTE24, ZMYND11, ZMYND8, ZNF236, ZNF282, ZNF283, ZNF292, ZNF319, ZNF326, ZNF35, ZNF365, ZNF366, ZNF383, ZNF407, ZNF496, ZNF497, ZNF503, ZNF511, ZNF518A, ZNF605, ZNF638, ZNF646, ZNF664,
ZNF688, ZNF691, ZNF695, ZNF697, ZNF710, ZNF732, ZNF764, ZNF785, ZNHIT2, ZNRF2, ZRANB1, ZSWIM6, ZSWIM7, ZZZ3
